Organism: Homo sapiens
Source: Harmonizome dataset CTD Gene-Chemical Interactions
Set type: chemical
Association: gene-chemical associations by manual literature curation
Measurement: association by literature curation

Genes (65):
ADORA3, AHCYL2, AHR, AIFM1, ALDOC, BAX, BCL2, CAMK2A, CAMK4, CASP3, CASP9, CAT, CCK, CHAT, CNR1, CREB1, CXCL2, DRD1, DRD3, EGR1, EIF2AK3, ENPP2, ERN1, FAAH, FOS,
GAPDH, GFAP, GRIA1, GRIN1, GRIN2A, GRIN2B, HSPA1A, HSPA5, MAOA, MAPK1, MAPK3, MAPT, MMP1, MMP9, NEFL, NEFM, NFKBIA, NME1, NOS2, NPS, NSF, OPRM1, PARP1, POMC, PRKCA,
PRKCG, PRL, PRODH, PTGS2, RAC1, RARA, RHOA, SOD2, SRC, SST, TAC1, TIMP1, TPI1, VIM, XDH

Set: Dizocilpine Maleate
Link: http://ctdbase.org/detail.go?type=chem&acc=D016291
